Transcription factor: ZBTB45 (zinc finger and BTB domain containing 45)
Species: Homo sapiens
Database: ChEA3 tissue library, adipose
Content: genes co-expressed with the factor in samples of this tissue

Co-expressed genes (300):
SPNS1, OGFOD2, PRPF31, MAZ, WDR24, ARMC5, MBLAC1, CHMP6, TMEM256-PLSCR3, ZNF205, NAA60, TMEM102, FBXL19, CCDC183, RAB43, KCTD11, ALKBH6, ORAI3, CCNQ, MRPL36, NRN1L, PPP1R9B, PPP1R35, U47924.6, ATG101,
TEN1-CDK3, FBXL22, RNF126, TRIOBP, GRAMD1A, MED27, NEURL4, SLX1A, KDM8, RPS6KB2, RAB3A, SIX5, E2F4, FAM86HP, RP11-81A22.5, RAET1G, GPR162, CACFD1, AC245100.1, TGFBR3L, CFAP410, RIOX1, NUDT22, SVIL2P, NBDY,
FAM187A, RP11-104G3.2, C6orf47, LRRC74BNL, FIGNL2, SLC25A1P5, NCK2, HGS, ALDH3B1, ZNRF2P2, JMJD8, TMEM191B, NOL12, TCP10L, BRD3OS, FAM86FP, MRPS2, TEN1, TSTD3P, MYADML2, PYY2, SMIM10L2B, POLDIP2, FAM110A, C20orf204,
AC093724.2, ABHD16A, LINC03124, NUPR2, ATE1OSP, AC241585.1, SLX1B, SORD2P, CNIH2, OVCA2, DEXI, LIAT1, RP11-96L14.7, MKRN3, RPL23AP53, RAB1B, SMURF2P1, RP11-111F5.5, RP11-108M9.5, AC108938.5, RP11-425L10.1, ALX3, MISFA, PLA2G15, BANP,
RNF26, GRTP1, TEX14BP, RP11-1223D19.1, CH17-13I23.3, GCSHP3, RP11-301M17.1, SUV39H1, RHOBTB2, RP11-763B22.3, CATSPERZ, ZSWIM8, BAHD1, RP11-464D20.2, CDX1, WASHC2FP, TMEM200C, CDIPTOSP, OR7E14P, CERS2, RPL23AP65, RP11-89K11.1, SYNJ2BP-COX16, RP11-475I24.9, CDC42EP3,
RPL23AP74, WDR81, FKBP4, TMEM191C, RP11-456N14.6, RP11-795F19.5, UPK1A, KCNK4, MYG1, GJA9, RP11-505K9.4, RP11-727A23.1, FTH1P8, PRMT2IP, H3P4, CCDC192, RPSAP41, RP11-145E5.5, RP11-55J15.2, TMEM231, GBGT1, WASHC2EP, RP11-195F19.5, RP11-467J12.4, STRIP1,
RBM4B, DDN, TMEM61, RP4-614O4.11, FTH1P16, H3-7, SRP54-AS1, RP11-65N13.6, RPL23AP2, EEF1DP2, CSPG4P5, ANKFN1, RAB40B, SRA1, TSPEAR, AC007389.1, CCL27, PDE4DIPP4, PYY, HNRNPCP2, AC092835.2, BEND3P3, RP11-74C1.2, RPL13P12, RP11-274B21.12,
RP3-454G6.2, FSIP1, ERICH6, RP11-496I2.5, LINC00674, PICK1, RP11-403F21.4, RP11-309L24.4, MIPEPP3, RP3-391O22.3, RP11-27I1.4, AC005779.2, GLUD1P3, TMEM238L, RPL13AP7, ZBTB45P1, RP11-407P15.1, CA7, RP11-307N16.6, SPTLC1P1, CH17-478G19.2, CTXN2, SLC68A1, RP11-262H14.11, RP11-274B21.13,
PINK1, RP11-123K3.4, LY6D, RP11-23J9.6, RP11-1223D19.2, RP11-834C11.7, ENPP7P4, RP11-204M4.2, RP11-343C2.9, SMIM2, LA16C-60H5.7, CHRNA5, OR7E38P, PFN1P3, RAMACL, GFER, PDPK2P, HNRNPA1P7, AC000095.12, RP3-465N24.5, GLUD1P2, RP11-322E11.6, OR2A4, CTD-2666L21.1, RP1-37E16.12,
PGBD4P3, ALPP, CH17-270A2.2, FADD, MRPS31P4, ZBED1, BMS1P7, AC144568.4, RP11-404P21.9, EDC4, RPS21P4, ST3GAL1P1, RAB40AL, RP11-193F5.4, KRTAP5-2, KLC2, RP11-697N18.3, AC055876.1, ANKRD18CP, RFPL1, SELENON, ZNF629, RTP1, AC023908.1, SERGEF,
CTD-2547E10.6, DASS-23B5.1, UGT2B7, TDH, CPLX3, APOA4, RP11-343C2.7, GLUD1P6, SNX18P26, MTX1, RP11-613H2.1, AK1, DUXAP8, XX-FW81066F1.2, ZCCHC12, RP11-330M2.4, CALML3, MRPL42P4, VPS51, ALPI, PPP1R2P1, C16orf46, AC130709.1, APOA1, MRPL35P3,
RP11-686G8.1, RP11-267J23.4, FSTL5, ACSM5P1, AP000304.12, EMC9, CLVS2, DEFB109B, HCG22, FUT4, FAM25A, C3orf85, UGT2B17, ZNF705A, RP11-15B24.3, SERTM2, CEACAM20, BCL7C, RPS10P14, C10orf143, DMBT1, RP11-106M3.2, CHRM1, LGALS9DP, NDP
